Organism: Danio rerio
Source: Alliance of Genome Resources disease annotations
Evidence codes: IEA electronic annotation

Associated genes (2):
- col2a1a: implicated via orthology, IEA based on COL2A1 (Hsa), Col2a1 (Mmu)
- col2a1b: implicated via orthology, IEA based on COL2A1 (Hsa), Col2a1 (Mmu)

Disease: achondrogenesis type II
An achondrogenesis that has material basis in mutations in the COL2A1 gene which results in underdeveloped lungs, hydrops fetalis, a prominent forehead and abnormal ossification of the located in vertebral column or located in pelvis.
Identifier: DOID:0080056
Synonyms: ACG2; achondrogenesis, Langer-Saldino type; achondrogenesis type 2; achondrogenesis type 2 or hypochondrogenesis; chondrogenesis imperfecta; Langer-Saldino achondrogenesis
Parent terms: is a autosomal dominant disease; is a achondrogenesis; is a achondroplasia
